Organism: Homo sapiens
Source: Harmonizome dataset GO Cellular Component Annotations 2015
Set type: cellular component

Genes (19):
APPL1, APPL2, CHD3, CHD4, CHD5, CSNK2A1, GATAD2A, HDAC1, HDAC2, LIN52, MBD3, MTA1, MTA2, NACC2, RBBP4, RBBP7, SALL1, SALL2, TBX15

Set: nuclear transcriptional repressor complex
A protein complex, located in the nucleus, that possesses activity that prevents or downregulates transcription. (Gene Ontology, GO_0090568)
Link: http://amigo.geneontology.org/amigo/term/GO:0090568
